Organism: Danio rerio
Source: FishEnrichr library GO Biological Process 2018
Set type: genes annotated to a Gene Ontology biological process

Genes (9):
pknox1, tada2a, tada2b, hoxb1b, meis3, znf703, pbx4, sart3, ube2nb

Gene set: positive regulation of histone modification (GO:0031058)
